Pluripotent stem cell, Pancreas
Mus musculus, CellMarker 2.0

Cell Ontology: CL:0002248
Papers: Meflin-Positive Cancer-Associated Fibroblasts Inhibit Pancreatic Carcinogenesis. Cancer research 2019 (PMID 31439548)
Tissue: Pancreas
Condition: normal

Marker genes (1):
- desmin: review (PMID 31439548)
